Organism: Drosophila melanogaster
Source: Alliance of Genome Resources disease annotations
Evidence codes: IEA electronic annotation

Associated genes (1):
- cher (cheerio): implicated via orthology, IEA based on FLNB (Hsa)

Disease: Larsen syndrome
A syndrome that is characterized by autosomal dominant inheritance of large-joint dislocations and characteristic craniofacial abnormalities.
Identifier: DOID:14764
Synonyms: dominant Larsen syndrome; Larsen syndrome, autosomal dominant; Larsen syndrome, dominant type; LRS
Parent terms: is a autosomal dominant disease; is a cleft palate; is a Joint Dislocations; is a Larsen Syndromes; is a Tooth Abnormalities; is a cleft lip
